GO term: 4-alpha-hydroxytetrahydrobiopterin dehydratase activity
Species: Drosophila melanogaster
Database: Gene Ontology annotations
Description: Catalysis of the reaction: (6R)-6-(L-erythro-1,2-dihydroxypropyl)-5,6,7,8-tetrahydro-4a-hydroxypterin = (6R)-6-(L-erythro-1,2-dihydroxypropyl)-7,8-dihydro-6H-pterin + H2O.
Identifier: GO:0008124
Synonyms: 4a-hydroxytetrahydrobiopterin dehydratase activity; pterin-4-alpha-carbinolamine dehydratase activity; pterin-4a-carbinolamine dehydratase activity
Parent terms: is a hydro-lyase activity
Aspect: molecular function
Evidence codes: IDA direct assay; IEA electronic annotation

Genes annotated directly (1):
- Pcd (pterin-4a-carbinolamine dehydratase): enables, IDA PMID:9774744; IEA
